ZNF704 (zinc finger protein 704)
Homo sapiens, ChEA3 tissue library, endocrine glands

Content: genes co-expressed with the factor in samples of this tissue

Co-expressed genes (300):
PPM1L, VWA8, SPTBN1, SMARCA2, FYCO1, ARHGEF12, HERC3, PIK3R1, ERMP1, ITPR1, PBX1, CYP7B1, HIPK3, IQGAP2, TRAPPC9, PHKB, RBL2, AAK1, MFSD6, CTDSP2, SPATA13, SESN3, UBR3, RNF180, RNASEL,
SCAF11, FAM13A, BBX, SIK2, MRTFB, ACSS3, RBM47, AKAP11, GPD1L, MBOAT1, AXIN2, MSI2, PHKA1, TNS3, LIMCH1, ATRN, AUH, ELAPOR2, GUCY1A1, MAGI1, LRP6, DLG2, DENND11, LMBRD2, POLI,
SNX19, EIF4E3, ATP9A, MTR, KAT6B, BLTP1, GOLGB1, SPECC1L, KBTBD11, SATB1, UNC13B, FLNB, FMO5, APPL1, FARP1, TM9SF2, CTNND1, DICER1, SH3D19, ATP8A1, SOS1, ERBB4, RNF38, ZFYVE9, ZNF516,
ABLIM1, TC2N, NCOA1, CHD6, TCF4, AC131263.1, SLMAP, PCYOX1, ADGRL2, SLAIN1, PARD3B, C1orf21, EML1, SGPP2, ZBTB44, SHROOM3, PSD4, ZMYND11, RERE, MGAT4A, CMTM4, MPDZ, TBC1D5, NUMA1, NINL,
TMEM245, CCSER1, PCMTD1, DMXL1, ARID1B, ZCCHC14, SMAD4, PIK3IP1, WBP1L, TASOR, FREM1, ITPR2, COL4A5, SAP30L, HLCS, MTARC2, TACC1, SNX29, WDR7, DOCK1, JAK2, HERC2, PATJ, NFIA, TMED8,
AGO1, FOCAD, VAPB, KIAA0825, GTF2I, NEXMIF, PHF21A, IL1R1, GRHL2, RANBP2, PPP4R3B, PLSCR4, SNX18, GJA1, BMPR2, TMTC2, CLMN, KY, FAN1, PAFAH1B1, ENPP4, TNFRSF19, NMNAT3, TNS1, MTUS1,
ANKS1A, ZZEF1, IPO8, RXRA, LRP2, SORT1, CD93, STARD13, PURA, NCOA2, BCL2, RALGAPA2, ZNF792, AF186192.5, THADA, NNT, ZC3H7B, CTPS2, LAMB2, TRAK1, ATP7B, FAM117B, RGP1, HECTD1, TOP2B,
EPS15, CLIP1, DNAH11, IGF1R, ATP8B1, RREB1, FBXO21, GIGYF2, AMIGO1, STOX2, KANSL3, WDFY3, FGFR2, CLASP2, H6PD, ZDHHC21, CDH1, ARHGEF11, UNC119B, HSD17B4, KIAA0232, PTCH1, PIK3CA, ZXDC, ABCA3,
TSPYL1, TMEM229B, HTT, PLCL1, NSD1, NLK, KAT2B, SH3BGRL2, UTRN, ZNF106, CACHD1, SETBP1, CCDC91, NBR1, CD46, STARD7, GASK1A, PRPH2, DLG5, TMEM170B, NEDD9, CREBL2, ZNF33A, SLC35F5, ARHGEF7,
CCDC6, PCM1, PELI2, SPTAN1, BMPR1A, SMPDL3A, IQSEC1, ZYG11B, TRIM2, NCOR1, PPP1R9A, USP47, SLC30A9, AHCYL2, CUX1, STAT3, TXNDC11, ACVRL1, ACACB, MARF1, PDCD6IP, ZNF772, JADE2, RAD50, ZBTB16,
FBXO3, DISP1, LAMA2, TNRC18, HERC1, TMX4, KDR, ERLIN2, CLASP1, CBX7, RP11-835E18.4, BLTP2, PRDM11, SLIT3, ARB2A, LRP5, SARAF, XPC, EPB41L5, VPS13C, ERC1, CDS1, ZNF41, PPFIBP2, IFIH1,
ARHGAP10, ACADSB, PHACTR2, NEBL, CDC50B, SORBS2, ADD1, RP11-255H23.5, MON2, FAM8A1, PTPN21, RALGAPA1, SNRPGP18, YLPM1, WASF3, DNAAF9, AOPEP, REV1, PIK3C2G, SVEP1, MAP7, TEX2, MADD, STX17, ZDHHC2
